Organism: Homo sapiens
Source: Alliance of Genome Resources disease annotations
Evidence codes: IAGP association of genotype and phenotype

Associated genes (1):
- RYR1 (ryanodine receptor 1): implicated, IAGP

Disease: King Denborough syndrome
A myopathy that is characterized by distinctive facies, ptosis, downslanted palpebral fissures, widely spaced eyes, epicanthal folds, low-set ears, malar hypoplasia, micrognathia, high-arched palate, clinodactyly, single palmar crease, pectus excavatum, winging of the scapulae, lumbar lordosis, and mild thoracic scoliosis. Pathogenic variants in RYR1 have been found in some individuals with King-Denborough syndrome.
Identifier: DOID:0080990
Synonyms: Anesthetic-induced malignant hyperpyrexia in children; King syndrome
Parent terms: is a autosomal dominant disease; is a syndrome; is a myopathy; is a malignant hyperthermia
